# Circadian Rhythms

Organism: Homo sapiens
Source: Harmonizome dataset DisGeNET Gene-Phenotype Associations
Set type: phenotype
Association: gene-phenotype associations curated from genetic association studies
Measurement: genetic association by data aggregation from genome-wide association and other genetic association studies

Genes (40):
ACYP2, ARHGAP15, ASB1, BLK, BOLL, C1orf54, CA14, CLN5, CPNE8, ERC2, EXD3, FAM185A, FBXL3, HCRTR2, IL1RAPL1, LIN52, MEIS1, MFSD2B, MSRA, MTRF1L, NFASC, NOL4, NRG1, PATJ, PER2,
PHACTR1, PLCL1, PRKCD, RASD1, RFTN2, RGS16, RNASEL, RNF10, RNF157, ROBO2, SFMBT1, SLC25A17, TNRC6B, VAMP3, WDCP

Link: https://www.disgenet.org/browser/0/1/0/C0008810
